Disease: atypical hemolytic-uremic syndrome with C3 anomaly
Species: Homo sapiens
Database: GenCC gene-disease validity submissions
Identifier: MONDO:0013043

Genes (1):
- C3 (complement C3): definitive (autosomal dominant, ClinGen) PMID:9291131 PMID:18796626; strong (autosomal dominant, Labcorp Genetics (formerly Invitae)) PMID:18796626 PMID:22246034
